Cell type: Pelvic_ureter, Kidney
Species: Homo sapiens
Database: singleCellBase
Papers: Single-cell transcriptomes from Human kidneys reveal the cellular identity of renal tumors
Tissue: Kidney

Markers, PMID 30093597 (7):
DHRS2, S100P, KRT5, NECTIN4, UPK1B, UPK1A, TP63
